# MSN2 (stress-responsive transcriptional activator MSN2) (part 1 of 2)

Organism: Saccharomyces cerevisiae
Source: TFLink, small-scale evidence

Targets (136):
- SOL4 (6-phosphogluconolactonase SOL4): array technology/partial DNA sequence identification by hybridization,chromatin immunoprecipitation array,northern blot [Yeastract]; PMID 16926161, 19734328, 24189399, 10722658, 30256697, 16880382 and 8 more
- FMP48 (protein kinase FMP48): array technology/partial DNA sequence identification by hybridization,chromatin immunoprecipitation array,chromatin immunoprecipitation assay,fluorescence-activated cell sorting [Yeastract]; PMID 16926161, 19487574, 24210615, 24170807, 28949295, 18931682
- GPD1 (glycerol-3-phosphate dehydrogenase (NAD(+)) GPD1): array technology/partial DNA sequence identification by hybridization,chromatin immunoprecipitation array,chromatin immunoprecipitation assay,fluorescence-activated cell sorting,northern blot [Yeastract]; PMID 24598258, 19487574, 24210615, 24170807, 18495938, 15773992 and 4 more
- ARA1 (D-arabinose 1-dehydrogenase (NAD(P)(+)) ARA1): array technology/partial DNA sequence identification by hybridization,chromatin immunoprecipitation array,electrophoretic mobility-based method,experimental interaction detection [Yeastract]; PMID 12100562, 10722658, 10411744, 9495741, 16880382, 22354995 and 3 more
- OYE3 (NADPH dehydrogenase): array technology/partial DNA sequence identification by hybridization,chromatin immunoprecipitation array,chromatin immunoprecipitation assay,electrophoretic mobility-based method [Yeastract]; PMID 12100562, 16880382, 22354995, 24170807, 28949295
- APE2 (metallo-aminopeptidase): tag visualisation by enzyme assay [Yeastract]; PMID 10590462, 24170807
- SSA3 (Hsp70 family ATPase SSA3): array technology/partial DNA sequence identification by hybridization,chromatin immunoprecipitation assay,experimental interaction detection,fluorescence-activated cell sorting,northern blot,reverse transcription pcr [Yeastract]; PMID 16926161, 9495741, 15870279, 30256697, 21131516, 16880382 and 6 more
- MSC1 (double-strand break repair enhancer MSC1): array technology/partial DNA sequence identification by hybridization,northern blot [Yeastract]; PMID 24598258, 16926161, 10722658, 30256697, 16880382, 21749328 and 3 more
- SBA1 (Hsp90 cochaperone SBA1): chromatin immunoprecipitation array,electrophoretic mobility-based method [Yeastract]; PMID 22354995, 12100562, 24170807
- HXK1 (hexokinase 1): array technology/partial DNA sequence identification by hybridization,chromatin immunoprecipitation assay,experimental interaction detection,fluorescence-activated cell sorting,quantitative reverse transcription pcr,tag visualisation by enzyme assay [Yeastract]; PMID 24598258, 16926161, 24189399, 10411744, 9495741, 30256697 and 9 more
- PFK26 (6-phosphofructo-2-kinase): fluorescence microscopy [Yeastract]; PMID 24170807, 27010670
- TSA1 (thioredoxin peroxidase TSA1): chromatin immunoprecipitation array,electrophoretic mobility-based method,fluorescence-activated cell sorting [Yeastract]; PMID 19487574, 12100562, 15343339, 22354995, 24210615, 24170807
- HSP104 (chaperone ATPase HSP104): array technology/partial DNA sequence identification by hybridization,chromatin immunoprecipitation array,chromatin immunoprecipitation assay,electrophoretic mobility-based method,experimental interaction detection,fluorescence-activated cell sorting,northern blot,reverse transcription pcr [Yeastract]; PMID 22451415, 16926161, 12100562, 9495741, 22354995, 21749328 and 14 more
- GSY2 (glycogen (starch) synthase GSY2): array technology/partial DNA sequence identification by hybridization,chromatin immunoprecipitation array,reverse transcription pcr,tag visualisation by enzyme assay [Yeastract]; PMID 24598258, 18270585, 15343339, 21131516, 9202465, 18931682 and 7 more
- SSA1 (Hsp70 family ATPase SSA1): array technology/partial DNA sequence identification by hybridization,chromatin immunoprecipitation array,chromatin immunoprecipitation assay,fluorescence-activated cell sorting [Yeastract]; PMID 24598258, 19487574, 15343339, 22354995, 11179418, 24210615 and 2 more
- GTO3 (omega-class glutathione transferase): array technology/partial DNA sequence identification by hybridization,chromatin immunoprecipitation array,northern blot [Yeastract]; PMID 22912562, 22354995, 24170807, 16936141, 18931682
- SOD2 (superoxide dismutase SOD2): array technology/partial DNA sequence identification by hybridization,chromatin immunoprecipitation array,chromatin immunoprecipitation assay,experimental interaction detection,reverse transcription pcr [Yeastract]; PMID 16926161, 10411744, 9495741, 15343339, 21131516, 11179418 and 5 more
- PGM2 (phosphoglucomutase PGM2): array technology/partial DNA sequence identification by hybridization,electrophoretic mobility-based method,experimental interaction detection,fluorescence-activated cell sorting,northern blot [Yeastract]; PMID 24598258, 19734328, 12100562, 15647283, 10411744, 9495741 and 6 more
- WTM1 (transcriptional modulator): chromatin immunoprecipitation array,experimental interaction detection [Yeastract]; PMID 22354995, 10411744, 24170807
- POX1 (acyl-CoA oxidase): array technology/partial DNA sequence identification by hybridization,chromatin immunoprecipitation array,chromatin immunoprecipitation assay,quantitative reverse transcription pcr [Yeastract]; PMID 16926161, 28924051, 22354995, 24170807, 15870279
- YHR140W (uncharacterized protein): array technology/partial DNA sequence identification by hybridization,chromatin immunoprecipitation array,northern blot [Yeastract]; PMID 16926161, 22354995, 23435728, 24170807, 18931682
- AUR1 (inositol phosphorylceramide synthase): tag visualisation by enzyme assay [Yeastract]; PMID 24170807, 29215176
- ECM4 (S-glutathionyl-(chloro)hydroquinone reductase): array technology/partial DNA sequence identification by hybridization,chromatin immunoprecipitation array,northern blot [Yeastract]; PMID 16926161, 30256697, 16880382, 22354995, 24170807, 19503593 and 2 more
- AHP1 (thioredoxin peroxidase AHP1): array technology/partial DNA sequence identification by hybridization,chromatin immunoprecipitation array,chromatin immunoprecipitation assay,electrophoretic mobility-based method,northern blot [Yeastract]; PMID 24598258, 19487574, 12100562, 11401713, 15870279, 15343339 and 4 more
- DOG2 (2-deoxyglucose-6-phosphatase): array technology/partial DNA sequence identification by hybridization,tag visualisation by enzyme assay [Yeastract]; PMID 16926161, 10960096, 24170807
- HSP30 (Hsp30p): array technology/partial DNA sequence identification by hybridization,chromatin immunoprecipitation array,northern blot [Yeastract]; PMID 24598258, 15343339, 16880382, 22354995, 11179418, 10641036 and 2 more
- AMS1 (alpha-mannosidase): array technology/partial DNA sequence identification by hybridization,reverse transcription pcr [Yeastract]; PMID 16926161, 30256697, 24170807, 26947009
- DDR48 (DNA damage-responsive protein 48): array technology/partial DNA sequence identification by hybridization,chromatin immunoprecipitation array,chromatin immunoprecipitation assay,electrophoretic mobility-based method,experimental interaction detection [Yeastract]; PMID 16926161, 19734328, 12100562, 19487574, 10411744, 15343339 and 8 more
- GRE3 (trifunctional aldehyde reductase/xylose reductase/glucose 1-dehydrogenase (NADP(+))): array technology/partial DNA sequence identification by hybridization,chromatin immunoprecipitation array,northern blot [Yeastract]; PMID 16926161, 15343339, 30256697, 16880382, 22354995, 24170807 and 5 more
- ECI1 (dodecenoyl-CoA isomerase): array technology/partial DNA sequence identification by hybridization,chromatin immunoprecipitation assay,quantitative reverse transcription pcr [Yeastract]; PMID 16926161, 15870279, 28924051, 24170807
- LSP1 (lipid-binding protein LSP1): array technology/partial DNA sequence identification by hybridization,chromatin immunoprecipitation array,chromatin immunoprecipitation assay,electrophoretic mobility-based method [Yeastract]; PMID 19734328, 12100562, 28949295, 22354995, 24170807, 18753408 and 2 more
- ATG33 (Atg33p): array technology/partial DNA sequence identification by hybridization,chromatin immunoprecipitation array,quantitative pcr [Yeastract]; PMID 24170807, 16926161, 18753408, 22354995
- GRX7 (glutathione-disulfide reductase GRX7): chromatin immunoprecipitation array,northern blot [Yeastract]; PMID 22354995, 18503006, 24170807
- GPP2 (glycerol-1-phosphatase GPP2): array technology/partial DNA sequence identification by hybridization,chromatin immunoprecipitation array,electrophoretic mobility-based method,experimental interaction detection,fluorescence-activated cell sorting,northern blot [Yeastract]; PMID 16926161, 12100562, 19487574, 9495741, 24210615, 24170807 and 4 more
- FET3 (ferroxidase FET3): array technology/partial DNA sequence identification by hybridization,chromatin immunoprecipitation array,enzymatic study,tag visualisation by enzyme assay [Yeastract]; PMID 18625212, 17553578, 30256697, 18625204, 22354995, 21749328 and 4 more
- YAK1 (serine/threonine protein kinase YAK1): array technology/partial DNA sequence identification by hybridization,chromatin immunoprecipitation array,chromatin immunoprecipitation assay,northern blot [Yeastract]; PMID 19734328, 15870279, 28949295, 16880382, 22354995, 21749328 and 3 more
- PNS1 (Pns1p): array technology/partial DNA sequence identification by hybridization,chromatin immunoprecipitation array,northern blot [Yeastract]; PMID 16926161, 15647283, 30256697, 16880382, 22354995, 24170807 and 2 more
- GDH3 (glutamate dehydrogenase (NADP(+)) GDH3): array technology/partial DNA sequence identification by hybridization,experimental interaction detection [Yeastract]; PMID 19503593, 15870279, 9495741, 24170807
- TFS1 (Tfs1p): array technology/partial DNA sequence identification by hybridization,chromatin immunoprecipitation array,electrophoretic mobility-based method,experimental interaction detection,fluorescence-activated cell sorting [Yeastract]; PMID 24598258, 16926161, 19734328, 12100562, 19487574, 10411744 and 11 more
- PNC1 (nicotinamidase): array technology/partial DNA sequence identification by hybridization,chromatin immunoprecipitation assay,electrophoretic mobility-based method,fluorescence-activated cell sorting,tag visualisation by enzyme assay [Yeastract]; PMID 16926161, 12100562, 17914901, 15870279, 24981510, 16880382 and 5 more
- SPS100 (Sps100p): array technology/partial DNA sequence identification by hybridization,chromatin immunoprecipitation array,northern blot [Yeastract]; PMID 10722658, 20385592, 22354995, 23435728, 24170807, 18931682
- SPS19 (2,4-dienoyl-CoA reductase (NADPH)): array technology/partial DNA sequence identification by hybridization,chromatin immunoprecipitation assay,quantitative reverse transcription pcr [Yeastract]; PMID 16926161, 15870279, 28924051, 24170807
- DDR2 (Ddr2p): array technology/partial DNA sequence identification by hybridization,chromatin immunoprecipitation array,chromatin immunoprecipitation assay,fluorescence-activated cell sorting,northern blot,quantitative pcr,tag visualisation by enzyme assay [Yeastract]; PMID 24598258, 19487574, 24189399, 10722658, 15870279, 8641288 and 11 more
- CTT1 (catalase T): array technology/partial DNA sequence identification by hybridization,chromatin immunoprecipitation array,chromatin immunoprecipitation assay,electrophoretic mobility-based method,experimental interaction detection,fluorescence-activated cell sorting,northern blot,quantitative reverse transcription pcr,reverse transcription pcr [Yeastract]; PMID 22451415, 16926161, 12100562, 21743437, 28924051, 16880382 and 23 more
- GOR1 (glyoxylate reductase): array technology/partial DNA sequence identification by hybridization,electrophoretic mobility-based method [Yeastract]; PMID 16926161, 19734328, 12100562, 30256697, 21749328, 24170807 and 4 more
- TPS1 (alpha,alpha-trehalose-phosphate synthase (UDP-forming) TPS1): array technology/partial DNA sequence identification by hybridization,chromatin immunoprecipitation array,electrophoretic mobility-based method,experimental interaction detection,fluorescence-activated cell sorting,northern blot,reverse transcription pcr,tag visualisation by enzyme assay [Yeastract]; PMID 24598258, 22451415, 19734328, 12100562, 10411744, 9495741 and 12 more
- YCT1 (Yct1p): array technology/partial DNA sequence identification by hybridization,chromatin immunoprecipitation array,chromatin immunoprecipitation assay,tag visualisation by enzyme assay [Yeastract]; PMID 19734328, 29982432, 22354995, 24170807, 28949295
- SUR1 (mannosylinositol phosphorylceramide synthase catalytic subunit SUR1): chromatin immunoprecipitation array,chromatin immunoprecipitation assay,tag visualisation by enzyme assay [Yeastract]; PMID 10590462, 22354995, 28949295, 24170807
- PIL1 (lipid-binding protein PIL1): array technology/partial DNA sequence identification by hybridization,chromatin immunoprecipitation array,chromatin immunoprecipitation assay,electrophoretic mobility-based method [Yeastract]; PMID 12100562, 22354995, 24170807, 19503593, 28949295, 18931682
- HSP31 (glutathione-independent methylglyoxalase): array technology/partial DNA sequence identification by hybridization,chromatin immunoprecipitation array,tag visualisation by enzyme assay [Yeastract]; PMID 24189399, 10722658, 30256697, 16880382, 22354995, 27984092 and 5 more
- GEP3 (Gep3p): array technology/partial DNA sequence identification by hybridization,chromatin immunoprecipitation array,chromatin immunoprecipitation assay,fluorescence-activated cell sorting [Yeastract]; PMID 16926161, 19487574, 24210615, 24170807, 28949295, 18931682
- APE3 (aminopeptidase Y): array technology/partial DNA sequence identification by hybridization,tag visualisation by enzyme assay [Yeastract]; PMID 24170807, 10590462, 16880382
- PRE3 (proteasome core particle subunit beta 1): array technology/partial DNA sequence identification by hybridization,electrophoretic mobility-based method [Yeastract]; PMID 19734328, 24170807, 12100562
- GRX1 (dithiol glutaredoxin GRX1): array technology/partial DNA sequence identification by hybridization,electrophoretic mobility-based method [Yeastract]; PMID 19734328, 12100562, 11179418, 24170807, 18753408, 10722658
- RNR3 (ribonucleotide-diphosphate reductase subunit RNR3): array technology/partial DNA sequence identification by hybridization,tag visualisation by enzyme assay [Yeastract]; PMID 19503593, 16926161, 24170807, 10590462
- ARO4 (3-deoxy-7-phosphoheptulonate synthase ARO4): array technology/partial DNA sequence identification by hybridization,electrophoretic mobility-based method [Yeastract]; PMID 12100562, 30256697, 24170807
- ZRT1 (high-affinity Zn(2+) transporter ZRT1): array technology/partial DNA sequence identification by hybridization,chromatin immunoprecipitation array,tag visualisation by enzyme assay [Yeastract]; PMID 24598258, 18625206, 30256697, 18625204, 22354995, 24170807 and 2 more
- GPH1 (glycogen phosphorylase): array technology/partial DNA sequence identification by hybridization,chromatin immunoprecipitation array,fluorescence-activated cell sorting,tag visualisation by enzyme assay [Yeastract]; PMID 24598258, 16926161, 19734328, 30256697, 16880382, 22354995 and 5 more
- MSN4 (stress-responsive transcriptional activator MSN4): array technology/partial DNA sequence identification by hybridization,chromatin immunoprecipitation array,chromatin immunoprecipitation assay,northern blot [Yeastract]; PMID 24598258, 19487574, 15870279, 15343339, 22354995, 21556919 and 3 more
- TKL2 (transketolase TKL2): array technology/partial DNA sequence identification by hybridization,chromatin immunoprecipitation array,electrophoretic mobility-based method,experimental interaction detection,reverse transcription pcr [Yeastract]; PMID 16926161, 12100562, 24189399, 10722658, 10411744, 9495741 and 5 more
- ALD5 (aldehyde dehydrogenase (NAD(P)(+)) ALD5): array technology/partial DNA sequence identification by hybridization,chromatin immunoprecipitation array,electrophoretic mobility-based method,experimental interaction detection,fluorescence-activated cell sorting,northern blot,reverse transcription pcr,tag visualisation by enzyme assay [Yeastract]; PMID 16926161, 12100562, 24189399, 10407263, 10411744, 12794936 and 12 more
- RTC3 (Rtc3p): array technology/partial DNA sequence identification by hybridization,chromatin immunoprecipitation array,chromatin immunoprecipitation assay,fluorescence-activated cell sorting [Yeastract]; PMID 16926161, 28949295, 30256697, 16880382, 22354995, 21749328 and 5 more
- PYK2 (pyruvate kinase PYK2): array technology/partial DNA sequence identification by hybridization,chromatin immunoprecipitation assay,tag visualisation by enzyme assay [Yeastract]; PMID 16926161, 21749328, 24170807, 10590462, 28949295, 18931682
- TPS3 (trehalose 6-phosphate synthase/phosphatase complex subunit): array technology/partial DNA sequence identification by hybridization,chromatin immunoprecipitation array,tag visualisation by enzyme assay [Yeastract]; PMID 19734328, 16880382, 22354995, 24170807, 10590462, 18753408 and 1 more
- VMR1 (putative ATP-binding cassette multidrug transporter VMR1): array technology/partial DNA sequence identification by hybridization,chromatin immunoprecipitation assay,tag visualisation by enzyme assay [Yeastract]; PMID 20846144, 28949295, 24170807, 18931682
- SPI1 (Spi1p): array technology/partial DNA sequence identification by hybridization,chromatin immunoprecipitation array,chromatin immunoprecipitation assay,northern blot [Yeastract]; PMID 24598258, 16926161, 24189399, 30256697, 16980434, 16880382 and 9 more
- CCP1 (cytochrome-c peroxidase): array technology/partial DNA sequence identification by hybridization,chromatin immunoprecipitation array,electrophoretic mobility-based method,experimental interaction detection [Yeastract]; PMID 12100562, 10411744, 15343339, 22354995, 24170807, 19503593 and 1 more
- PST2 (flavodoxin-like fold family protein): array technology/partial DNA sequence identification by hybridization,electrophoretic mobility-based method [Yeastract]; PMID 19503593, 18753408, 24170807, 12100562
- HSP42 (heat shock protein HSP42): array technology/partial DNA sequence identification by hybridization,chromatin immunoprecipitation array,chromatin immunoprecipitation assay,electrophoretic mobility-based method,northern blot [Yeastract]; PMID 24598258, 16926161, 12100562, 15343339, 16880382, 22354995 and 7 more
